Disease: Bardet-Biedl syndrome
Species: Caenorhabditis elegans
Database: Alliance of Genome Resources disease annotations
Description: A syndrome that results from mutations in multiple BBS genes affecting cellular cilia structure or function (ciliopathy) resulting in variable presentation and characterized principally by obesity, retinitis pigmentosa, vision loss, polydactyly, mental retardation, hypogonadism, and renal failure in some cases.
Identifier: DOID:1935
Parent terms: is a autosomal recessive disease; is a ciliopathy; is a hypothalamic disease; is a syndrome
Child terms with annotated genes: Bardet-Biedl syndrome 20 (1); Bardet-Biedl syndrome 22 (1); Bardet-Biedl syndrome 1 (2); Bardet-Biedl syndrome 2 (1); Bardet-Biedl syndrome 3 (1); Bardet-Biedl syndrome 4 (1); Bardet-Biedl syndrome 5 (1); Bardet-Biedl syndrome 7 (1); Bardet-Biedl syndrome 8 (1); Bardet-Biedl syndrome 9 (1); Bardet-Biedl syndrome 10 (1); Bardet-Biedl syndrome 13 (1); Bardet-Biedl syndrome 14 (1); Bardet-Biedl syndrome 18 (2)
Evidence codes: IEA electronic annotation; IMP mutant phenotype

Associated genes (12):
- arl-6 (ADP-ribosylation factor-like protein 6): implicated via orthology, IEA based on ARL6 (Hsa) | implicated, IMP PMID:22180729
- bbs-1 (BBSome complex member BBS1): implicated via orthology, IEA based on BBS1 (Hsa), bbs1 (Dre) | implicated, IMP (ok1111) PMID:22022287
- bbs-2 (BBSome complex member bbs-2): implicated, IMP (gk544) PMID:22022287 | implicated via orthology, IEA based on BBS2 (Hsa), bbs2 (Dre)
- bbs-4 (BBSome complex member bbs-4): implicated, IMP PMID:22180729
- bbs-5 (BBSome complex member bbs-5): implicated, IMP (gk507) PMID:22180729 | implicated via orthology, IEA based on BBS5 (Hsa)
- bbs-8 (Tetratricopeptide repeat protein 8): implicated via orthology, IEA based on TTC8 (Hsa) | implicated, IMP (nx77) PMID:22022287; IMP (nx77) PMID:15231740
- bbs-9 (Protein pthb1 homolog): implicated, IMP (gk471) PMID:22022287 | implicated via orthology, IEA based on BBS9 (Hsa)
- mks-1 (MecKel-Gruber Syndrome (MKS) homolog): implicated via orthology, IEA based on MKS1 (Hsa)
- mks-3 (Meckelin): implicated via orthology, IEA based on TMEM67 (Hsa)
- nphp-1 (Nephrocystin-1-like protein): implicated via orthology, IEA based on NPHP1 (Hsa)
- osm-12 (BBSome complex member bbs-7): implicated via orthology, IEA based on BBS7 (Hsa) | implicated, IMP (n1606) PMID:15231740; IMP (n1606) PMID:22022287; IMP (ok1351) PMID:22022287; 1 more
- scpr-1 (S phase cyclin A-associated protein in the endoplasmic reticulum N-terminal domain-containing protein): implicated via orthology, IEA based on ssp3 (Dme)

Further genes annotated to more specific terms (5):
cct-5, dct-14, ift-74, K07C11.10, osm-1
